Organism: Homo sapiens
Source: KEA3, The Kinase Library library
Content: substrates predicted from peptide-array kinase motifs

Predicted substrates (71):
- ADAM9 (ADAM metallopeptidase domain 9)
- AFG2B (AAA ATPase AFG2B)
- ARAP2 (ArfGAP with RhoGAP domain, ankyrin repeat and PH domain 2)
- ARHGAP35 (Rho GTPase activating protein 35)
- ARHGEF1 (Rho guanine nucleotide exchange factor 1)
- ARHGEF15 (Rho guanine nucleotide exchange factor 15)
- AXL (AXL receptor tyrosine kinase)
- CD226 (CD226 molecule)
- CD244 (CD244 molecule)
- CD300LB (CD300 molecule like family member b)
- CHD1 (chromodomain helicase DNA binding protein 1)
- CHD2 (chromodomain helicase DNA binding protein 2)
- CHERP (calcium homeostasis endoplasmic reticulum protein)
- CKAP4 (cytoskeleton associated protein 4)
- CNOT9 (CCR4-NOT transcription complex subunit 9)
- CRK (CRK proto-oncogene, adaptor protein)
- CSRP2 (cysteine and glycine rich protein 2)
- CYP19A1 (cytochrome P450 family 19 subfamily A member 1)
- DAPP1 (dual adaptor of phosphotyrosine and 3-phosphoinositides 1)
- DCTN2 (dynactin subunit 2)
- DOK3 (docking protein 3)
- EIF4A3 (eukaryotic translation initiation factor 4A3)
- EPB41 (erythrocyte membrane protein band 4.1)
- EPB41L2 (erythrocyte membrane protein band 4.1 like 2)
- EPHA7 (EPH receptor A7)
- EPPK1 (epiplakin 1)
- FBXO9 (F-box protein 9)
- FCRL3 (Fc receptor like 3)
- FHIT (fragile histidine triad diadenosine triphosphatase)
- FRK (fyn related Src family tyrosine kinase)
- GTF2E1 (general transcription factor IIE subunit 1)
- HEXIM1 (HEXIM P-TEFb complex subunit 1)
- LILRB1 (leukocyte immunoglobulin like receptor B1)
- LILRB2 (leukocyte immunoglobulin like receptor B2)
- LILRB3 (leukocyte immunoglobulin like receptor B3)
- LIME1 (Lck interacting transmembrane adaptor 1)
- LSM14B (LSM family member 14B)
- PAG1 (phosphoprotein membrane anchor with glycosphingolipid microdomains 1)
- PALMD (palmdelphin)
- PCYOX1 (prenylcysteine oxidase 1)
- PDGFRB (platelet derived growth factor receptor beta)
- PIEZO1 (piezo type mechanosensitive ion channel component 1 (Er blood group))
- PIK3R2 (phosphoinositide-3-kinase regulatory subunit 2)
- PKP4 (plakophilin 4)
- PLCG2 (phospholipase C gamma 2)
- PLXNB1 (plexin B1)
- PTK2B (protein tyrosine kinase 2 beta)
- PTPN6 (protein tyrosine phosphatase non-receptor type 6)
- PTPRB (protein tyrosine phosphatase receptor type B)
- RASA1 (RAS p21 protein activator 1)
- RFTN1 (raftlin, lipid raft linker 1)
- RGS10 (regulator of G protein signaling 10)
- ROCK2 (Rho associated coiled-coil containing protein kinase 2)
- RPL4 (ribosomal protein L4)
- SCAF8 (SR-related CTD associated factor 8)
- SIT1 (signaling threshold regulating transmembrane adaptor 1)
- SKAP1 (src kinase associated phosphoprotein 1)
- SKAP2 (src kinase associated phosphoprotein 2)
- SMC4 (structural maintenance of chromosomes 4)
- SYNE2 (spectrin repeat containing nuclear envelope protein 2)
- TBK1 (TANK binding kinase 1)
- TCHP (trichoplein keratin filament binding)
- U2SURP (U2 snRNP associated SURP domain containing)
- UBE2E1 (ubiquitin conjugating enzyme E2 E1)
- UBE2E2 (ubiquitin conjugating enzyme E2 E2)
- UBE2E3 (ubiquitin conjugating enzyme E2 E3)
- VAV1 (vav guanine nucleotide exchange factor 1)
- VAV2 (vav guanine nucleotide exchange factor 2)
- WNK4 (WNK lysine deficient protein kinase 4)
- ZCCHC3 (zinc finger CCHC-type containing 3)
- ZDHHC17 (zDHHC palmitoyltransferase 17)

Kinase: TEC (tec protein tyrosine kinase)
